Gene set: negative regulation of endothelial cell apoptotic process
Species: Homo sapiens
Database: Harmonizome dataset GO Biological Process Annotations
Description: Any process that stops, prevents or reduces the frequency, rate or extent of endothelial cell apoptotic process. (Gene Ontology, GO_2000352)
Link: http://amigo.geneontology.org/amigo/term/GO:2000352
Set type: biological process
Association: gene-biological process associations from curated gene annotations
Measurement: association by literature curation

Genes (26):
RAMP2 SERPINE1 FGB KRIT1 IL4 TNFAIP3 GAS6 FGA ANGPT1 IL13 GATA3 TNIP2 ICAM1 IL10 TEK KDR ABL1 SEMA5A NFE2L2 ANGPTL4 ABL2 IL11 BRAF FGG MAPK7
SCG2
